# exhibitionism

Organism: Homo sapiens
Source: Harmonizome dataset DISEASES Text-mining Gene-Disease Association Evidence Scores
Set type: disease
Association: gene-disease associations from automated text-mining of biomedical literature
Measurement: association by text-mining

Genes (10):
- METTL13 (methyltransferase 13, eEF1A N-terminus and K55)
- ADD2 (adducin 2)
- ABCB6 (ATP binding cassette subfamily B member 6 (LAN blood group))
- PNP (purine nucleoside phosphorylase)
- MAOA (monoamine oxidase A)
- SLC4A4 (solute carrier family 4 member 4)
- GNRH1 (gonadotropin releasing hormone 1)
- ADAMTS2 (ADAM metallopeptidase with thrombospondin type 1 motif 2)
- MAOB (monoamine oxidase B)
- CBS (cystathionine beta-synthase)
